negative regulation of lymphocyte apoptotic process
Rattus norvegicus, Gene Ontology annotations

Any process that stops, prevents, or reduces the frequency, rate or extent of lymphocyte death by apoptotic process.

Identifier: GO:0070229
Synonyms: down regulation of lymphocyte apoptosis; down-regulation of lymphocyte apoptosis; downregulation of lymphocyte apoptosis
Parent terms: is a regulation of lymphocyte apoptotic process; is a negative regulation of leukocyte apoptotic process
Regulates: negatively regulates lymphocyte apoptotic process
Child terms with annotated genes: negative regulation of B cell apoptotic process (23); negative regulation of T cell apoptotic process (24)
Aspect: biological process
Evidence codes: ISO sequence orthology

Genes annotated directly (1):
- Fcmr (Fc mu receptor): acts upstream of or within, ISO

Further genes annotated to more specific terms (46):
- Ada (adenosine deaminase)
- Arg2 (arginase 2)
- Aurkb (aurora kinase B)
- Bcl10 (BCL10, immune signaling adaptor)
- Blm (BLM RecQ like helicase)
- Bmp4 (bone morphogenetic protein 4)
- Ccl5 (C-C motif chemokine ligand 5)
- Cd27 (CD27 molecule)
- Cd44 (CD44 molecule)
- Cd74 (CD74 molecule)
- Dock8 (dedicator of cytokinesis 8)
- Efna1 (ephrin A1)
- Fadd (Fas associated via death domain)
- Foxp1 (forkhead box P1)
- Gpam (glycerol-3-phosphate acyltransferase, mitochondrial)
- Hif1a (hypoxia inducible factor 1 subunit alpha)
- Hsh2d (hematopoietic SH2 domain containing)
- Ido1 (indoleamine 2,3-dioxygenase 1)
- Il2 (interleukin 2)
- Il7r (interleukin 7 receptor)
- Irs2 (insulin receptor substrate 2)
- Jak3 (Janus kinase 3)
- Mif (macrophage migration inhibitory factor)
- Mir106a (microRNA 106a)
- Mir106b (microRNA 106b)
- Mir17 (microRNA 17)
- Mir19b1 (microRNA 19b-1)
- Mir19b2 (microRNA 19b-2)
- Mir20b (microRNA 20b)
- Mir363 (microRNA 363)
- Mir92a1 (microRNA 92a-1)
- Mir92a2 (microRNA 92a-2)
- Mir93 (microRNA 93)
- Noc2l (NOC2-like nucleolar associated transcriptional repressor)
- Ormdl3 (ORMDL sphingolipid biosynthesis regulator 3)
- Pip (prolactin induced protein)
- Prkcq (protein kinase C, theta)
- Ptcra (pre T-cell antigen receptor alpha)
- Rag1 (recombination activating 1)
- Rorc (RAR-related orphan receptor C)
- Slc39a10 (solute carrier family 39 member 10)
- Slc46a2 (solute carrier family 46, member 2)
- St3gal1 (ST3 beta-galactoside alpha-2,3-sialyltransferase 1)
- Tnfrsf4 (TNF receptor superfamily member 4)
- Tsc22d3 (TSC22 domain family, member 3)
- Vhl (von Hippel-Lindau tumor suppressor)
